# YCH1899

Organism: Homo sapiens
Source: Probes & Drugs

Targets (11):
- PARP14 (poly(ADP-ribose) polymerase family member 14): biochemical pActivity 4.45
- PARP15 (poly(ADP-ribose) polymerase family member 15): biochemical pActivity 4.29
- PARP12 (poly(ADP-ribose) polymerase family member 12): biochemical pActivity 7.85
- PARP10 (poly(ADP-ribose) polymerase family member 10): biochemical pActivity 7.97
- PARP3 (poly(ADP-ribose) polymerase family member 3): biochemical pActivity 8.96
- TIPARP (TCDD inducible poly(ADP-ribose) polymerase): biochemical pActivity 8.14
- PARP4 (poly(ADP-ribose) polymerase family member 4): biochemical pActivity 9.0
- PARP11 (poly(ADP-ribose) polymerase family member 11): biochemical pActivity 5.66
- TNKS (tankyrase): biochemical pActivity 8.42
- PARP6 (poly(ADP-ribose) polymerase family member 6): biochemical pActivity 8.02
- TNKS2 (tankyrase 2): biochemical pActivity 7.91
